microRNA set: Signaling by FGFR3 in disease
Species: Homo sapiens
Database: miEAA, miRPathDB Reactome mature

microRNAs (27):
hsa-miR-126-3p hsa-miR-139-5p hsa-miR-140-5p hsa-miR-143-3p hsa-miR-152-3p hsa-miR-200b-3p hsa-miR-200c-3p hsa-miR-206 hsa-miR-218-1-3p hsa-miR-27a-3p hsa-miR-302a-5p hsa-miR-3143 hsa-miR-376c-3p hsa-miR-429 hsa-miR-433-3p hsa-miR-448 hsa-miR-4632-3p hsa-miR-4643 hsa-miR-466 hsa-miR-4789-3p hsa-miR-483-3p hsa-miR-503-5p hsa-miR-543 hsa-miR-548b-3p hsa-miR-622
hsa-miR-6716-5p hsa-miR-7109-3p
